Organism: Homo sapiens
Source: MSigDB 2026.2.Hs, GO biological process

Members (32):
ADCY3, AGRP, BBS2, BBS4, CARTPT, CYP27B1, FBN1, GDF15, GFRAL, GHR, GHRL, GHSR, GPR45, KANK2, LEP, MC4R, MGRN1, MKKS, MN1, NENF, NPFF, NPY, NR1H4, POMC, PPARA,
PRKCG, RXRA, SNAI2, SNW1, SPX, UCN, VDR

Set: GOBP_REGULATION_OF_RESPONSE_TO_NUTRIENT_LEVELS
regulation of response to nutrient levels
Exact source: GO:0032107
